# interleukin-20 receptor binding

Organism: Macaca mulatta
Source: Gene Ontology annotations
Aspect: molecular function
Evidence codes: IEA electronic annotation

Binding to an interleukin-20 receptor.

Genes annotated directly (1):
- IL20 (interleukin 20): enables, IEA

Identifier: GO:0045517
Parent terms: is a cytokine receptor binding
